Gene set: ARFGAP1
Species: Homo sapiens
Database: Enrichr library BioPlex 2017
Set type: proteins that physically interact with the named protein or belong to its complex
Resource: http://bioplex.hms.harvard.edu/

Genes (24):
- SPAG9 (sperm associated antigen 9)
- INPPL1 (inositol polyphosphate phosphatase like 1)
- GSTM5 (glutathione S-transferase mu 5)
- MAU2 (MAU2 sister chromatid cohesion factor)
- AP2A1 (adaptor related protein complex 2 subunit alpha 1)
- AURKA (aurora kinase A)
- CARM1 (coactivator associated arginine methyltransferase 1)
- POTEF (POTE ankyrin domain family member F)
- STX5 (syntaxin 5)
- FNTB (farnesyltransferase, CAAX box, subunit beta)
- SEC63 (SEC63 protein translocation regulator)
- NIPBL (NIPBL cohesin loading factor)
- RIC8A (RIC8 guanine nucleotide exchange factor A)
- AP2B1 (adaptor related protein complex 2 subunit beta 1)
- DIP2B (DIP2 acetate--CoA ligase B (putative))
- TGFBRAP1 (transforming growth factor beta receptor associated protein 1)
- AP2S1 (adaptor related protein complex 2 subunit sigma 1)
- FNTA (farnesyltransferase, CAAX box, subunit alpha)
- UFSP2 (UFM1 specific peptidase 2)
- AP1B1 (adaptor related protein complex 1 subunit beta 1)
- PACC1 (proton activated chloride channel 1)
- AP2A2 (adaptor related protein complex 2 subunit alpha 2)
- CRMP1 (collapsin response mediator protein 1)
- AP2M1 (adaptor related protein complex 2 subunit mu 1)
